Organism: Homo sapiens
Source: Rat Genome Database disease ontology annotations
Evidence codes: EXP inferred from experiment; IAGP association of genotype and phenotype

Genes annotated directly (2):
- FTL (ferritin light chain): EXP from CTD; IAGP from ClinVar; IAGP from OMIM; 14 more
- NOX1 (NADPH oxidase 1): IAGP from ClinVar PMID:29091079

Disease: neurodegeneration with brain iron accumulation 3
A neurodegeneration with brain iron accumulation that has material basis in autosomal dominant inheritance of mutation in the FTL gene on chromosome 19q13.33.
Identifier: DOID:0110737
Synonyms: adult basal ganglia disease; basal ganglia disease, adult-onset; ferritin-related neurodegeneration; hereditary ferritinopathy; NBIA3; neuroferritinopathy
Parent terms: is a autosomal dominant disease; is a neurodegeneration with brain iron accumulation
